Organism: Danio rerio
Source: FishEnrichr library GO Biological Process GeneRIF
Set type: genes linked to the term through PubMed papers that mention both

Genes (10):
gle1 nup62l sox2 dcaf7 cdh2 ctnnb1 pak1 rangrf cav1 192346

Set: regulation of protein export from nucleus (GO:0046825)
